Organism: Homo sapiens
Source: CellMarker 2.0
Tissue: Breast
Condition: Triple-negative breast cancer

Marker genes (1):
- POU5F1 (POU class 5 homeobox 1): experiment (PMID 33304345)

Cell type: Cancer stem cell, Breast, Triple-negative breast cancer
Papers: M1 Polarization Markers Are Upregulated in Basal-Like Breast Cancer Molecular Subtype and Associated With Favorable Patient Outcome. Frontiers in immunology 2020 (PMID 33304345)
